Organism: Homo sapiens
Source: Harmonizome dataset GO Biological Process Annotations 2025
Set type: biological process
Association: gene-biological process associations from curated gene annotations
Measurement: association by literature curation

Genes (17):
- APP (amyloid beta precursor protein)
- EIF4G1 (eukaryotic translation initiation factor 4 gamma 1)
- GPC4 (glypican 4)
- IL1RAPL1 (interleukin 1 receptor accessory protein like 1)
- IL1RAPL2 (interleukin 1 receptor accessory protein like 2)
- LRFN4 (leucine rich repeat and fibronectin type III domain containing 4)
- LRFN5 (leucine rich repeat and fibronectin type III domain containing 5)
- LRRC4B (leucine rich repeat containing 4B)
- LRRTM3 (leucine rich repeat transmembrane neuronal 3)
- MDGA1 (MAM domain containing glycosylphosphatidylinositol anchor 1)
- SLITRK1 (SLIT and NTRK like family member 1)
- SLITRK2 (SLIT and NTRK like family member 2)
- SLITRK3 (SLIT and NTRK like family member 3)
- SNCA (synuclein alpha)
- VPS35 (VPS35 retromer complex component)
- WNT3A (Wnt family member 3A)
- WNT7A (Wnt family member 7A)

Gene list: regulation of presynapse assembly
Link: http://amigo.geneontology.org/amigo/term/GO:1905606
